Organism: Sus scrofa
Source: Gene Ontology annotations
Aspect: molecular function
Further genes annotated only to more specific terms: 347
Evidence codes: IBA biological aspect of ancestor; IEA electronic annotation; ISS sequence or structural similarity

Genes annotated directly (5):
- CD70 (CD70 molecule): enables, IBA; IEA; ISS (has input UniProtKB:P26842)
- GPR15LG: enables, ISS; IEA
- IAPP (islet amyloid polypeptide): enables, ISS
- VEGFA (vascular endothelial growth factor A): enables, IEA; ISS
- ZP3 (zona pellucida glycoprotein 3): enables, IEA; ISS

Genes annotated directly: enables, IEA (65):
ANG ANGPT2 APOB APOE APP AREG BAG6 BMP2 BTC C3 CCK CCL11 CCL26 CLU CORT DLL1 DLL4 EDN1 EFNA5 EFNB2 EGF EPGN EREG F2 F2RL2
FN1 GCG GIP GPNMB HBEGF HSPA8 IL17D IL18 INS LAMA1 LAMA5 LGI1 LRPAP1 NECTIN4 NODAL NRG3 NRG4 NXNL1 PECAM1 PENK PGLYRP1 PTH SEMA3E SEMA4D SFRP2
SST TAC3 TGFA TNF TNFSF11 WNT1 WNT10A WNT2 WNT3 WNT3A WNT7A WNT8A WNT8B WNT9A WNT9B

Genes annotated directly: enables, IBA (32):
TAFA2, NBL1, MMRN1, C1QTNF7, ICAM5, RLN3, A0A287A642, ERN1, C1QC, GREM2, TAFA3, KAZALD1, LOC110258309, IGFBPL1, LOC100521998, NECTIN2, ICAM3, C1QTNF5, LOC110258310, A0A287B6K9, LOC100512920, EMILIN1, ULBP1, OTOL1, ICAM2,
C1QA, CD58, C1QTNF2, A0A286ZLI7, LOC106508817, LOC110258312, SECTM1

Genes annotated directly: enables, IBA; IEA (14):
C1QTNF8, CD274, CD48, CD86, FGL1, GAS6, GREM1, ICAM1, ICAM4, IGFBP7, NTS, TAFA1, TAFA4, TAFA5

GO term: receptor ligand activity
The activity of a gene product that interacts with a receptor to effect a change in the activity of the receptor. Ligands may be produced by the same cell that expresses the receptor. Ligands may also be expressed at the plasma membrane of an adjacent cell (e.g. Notch ligands) or be secreted and diffuse extracellularly from their point of origin to the receiving cell (e.g. interleukins).
Identifier: GO:0048018
Synonyms: signaling receptor ligand activity
Parent terms: is a signaling receptor activator activity
Child terms with annotated genes: opioid peptide activity (4); cytokine activity (187); hormone activity (105); growth factor activity (111); morphogen activity (3); chemoattractant activity (23); chemorepellent activity (24); neuropeptide activity (27)
